METHSUXIMIDE
Homo sapiens, DSigDB

Evidence: approved drug, PubChem bioassay activity

Targets (3):
- CACNA1G (calcium voltage-gated channel subunit alpha1 G)
- CACNA1H (calcium voltage-gated channel subunit alpha1 H)
- CACNA1I (calcium voltage-gated channel subunit alpha1 I)
